Organism: Homo sapiens
Source: Probes & Drugs

Targets (13):
- CA1 (carbonic anhydrase 1): biochemical pActivity 7.0
- CA12 (carbonic anhydrase 12): biochemical pActivity 5.82
- CA13 (carbonic anhydrase 13): biochemical pActivity 5.19
- CA14 (carbonic anhydrase 14): biochemical pActivity 7.34
- CA15: biochemical pActivity 5.15
- CA2 (carbonic anhydrase 2): biochemical pActivity 4.73
- CA3 (carbonic anhydrase 3): biochemical pActivity 4.19
- CA4 (carbonic anhydrase 4): biochemical pActivity 4.82
- CA5A (carbonic anhydrase 5A): biochemical pActivity 5.07
- CA5B (carbonic anhydrase 5B): biochemical pActivity 5.33
- CA6 (carbonic anhydrase 6): biochemical pActivity 5.89
- CA7 (carbonic anhydrase 7): biochemical pActivity 5.05
- CA9 (carbonic anhydrase 9): biochemical pActivity 5.08

Compound: PD182735
